Organism: Homo sapiens
Source: DGIdb

Targets (6):
- PKD2 (polycystin 2, transient receptor potential cation channel): blocker; GuideToPharmacology
- TRPC1 (transient receptor potential cation channel subfamily C member 1): blocker; GuideToPharmacology
- TRPC3 (transient receptor potential cation channel subfamily C member 3): blocker; GuideToPharmacology
- TRPC4 (transient receptor potential cation channel subfamily C member 4): blocker; GuideToPharmacology
- TRPC5 (transient receptor potential cation channel subfamily C member 5): blocker; GuideToPharmacology
- TRPV2 (transient receptor potential cation channel subfamily V member 2): blocker; GuideToPharmacology

Compound: SKF96365
